Transcription factor: THRA (thyroid hormone receptor alpha)
Species: Homo sapiens
Database: ChEA3 tissue library, pancreas
Content: genes co-expressed with the factor in samples of this tissue

Co-expressed genes (300):
FBXW4, IRF2BP1, ZBTB22, PHF1, UBXN6, HDAC5, MEF2D, CORO7, TFEB, CRY2, TOM1, PGAP3, URGCP, RNF220, HDAC11, SMPD3, ZNF687, TLE5, USH1C, PIK3IP1, ZER1, SOD3, TRAK1, PPP1R37, EFCC1,
PER1, PLEKHM1, FOXP4, ACE, WDR13, CAND2, HID1, DNAJB2, TESK1, RORC, NFIC, COQ8A, MLXIP, HPS1, TIE1, ACACB, TANGO2, CIRBP, EMC10, PARP6, C2CD2L, GGNBP2, KAT8, GNA11, MARK4,
GHDC, EVI5L, DEDD2, TECPR1, LGALS4, FKBP8, FHIP1B, IL17RC, GTPBP1, SNED1, NUCB1, RALGDS, CBX7, ARL8A, ZBTB4, FBXO31, ZDHHC1, DMWD, PSD, CYB561, MAU2, DUSP8, HLA-A, STARD10, RP3-403A15.5,
CUL9, TMT1A, CAMTA2, ABCG1, ZNF862, BBS1, FAM131A, MTHFR, RP11-291L22.9, SGSM3, MTSS2, PLEKHH3, ZNF358, SLC25A42, MT-ATP8, HLF, R3HDM4, NBL1, KCNH2, MLLT6, TMEM8B, TEF, ZFYVE27, SYMPK, PSD4,
CDHR5, GTF2IRD2B, CCDC187, PLPPR2, KLC1, JUND, MVP, FZR1, PIM3, RAPGEFL1, HNF1A, PHC2, MAPK3, ACTR1B, TTC22, GLIS2, IQCE, FCSK, INSYN1, GSDMB, NR1D1, CACFD1, PLEKHA6, PRELP, GGT5,
ZBTB47, ERBB2, METTL25B, DMPK, MNT, ARHGEF10L, CNNM3, RINL, SLC25A25, MED24, MT-CYB, RP5-1187M17.10, KATNIP, PLEKHM2, RING1, ATP6V0A1, CDC42BPG, TPPP, MGRN1, ZSWIM9, RUNDC1, SLC37A1, TSPOAP1, SPARCL1, FUT5,
BRD1, VPS39, NUMA1, PLVAP, SUN2, RPS6KL1, CFAP410, FBXW5, USP20, RETREG2, PER2, POLM, DAGLA, TMPRSS3, VWA7, DDR1, SGSM2, PAK6, FAM3A, IL17RE, ADAMTSL2, TRAPPC12, SAFB2, RUSF1, LHFPL4,
ARHGAP1, PI4KB, VWF, EML2, WFS1, MT-ND4L, RUNDC3A, GGT6, RAB40C, SLC39A13, MECP2, ELN, TFF3, ZBTB7B, ZMIZ1, CUEDC1, CBLC, DGCR2, ANXA11, LTK, FBXW4P1, MSH5-SAPCD1, PPP1R12C, CLPTM1, MAN2C1,
COG1, PHLDB3, POU6F1, UBXN10, FLT4, BPIFB1, AGFG2, TFF1, AP3D1, BICDL1, APOL1, BAIAP3, TMUB2, CLEC14A, RP11-326A19.5, CRACDL, GATAD1, CAMKK1, MYO15B, ZNF432, RNPEPL1, PPP1R1B, AKAP8L, MIB2, DNM2,
CYB5R3, MYH14, SLC22A17, BRF1, LRIG1, AMN, GFOD2, LMTK1, BOC, CROCC, CIC, ABHD17A, ENG, SLC38A10, MT-ND6, LINGO4, ORAI2, WDR37, GRB7, MAPK13, COQ8B, DGKZ, SYNGAP1, CAMK2G, LTBR,
PIP5K1C, TBC1D9B, MAP2K7, PFKL, E4F1, GOLGB1, NAA60, CRTC2, MUC3A, HLA-E, PCSK7, IRS2, PPP6R2, USP2, CAPN10, ABTB1, IL1R2, PDZRN3, C1QTNF5, CTSE, SFTA2, CBX6, ARHGAP27, AGAP3, TBX2,
AKAP9, SPPL2B, SLC8A2, XAB2, GSN, MISP, SH3GL1P1, CLASRP, ZNF513, ASIC3, C2orf81, PODN, ZSCAN18, ZBTB7A, AKAP17A, SLC27A1, COG7, TNXB, EXOC3L2, CRTC3, NUTM2B, TMPRSS4, FAM229A, GPRIN1, POLRMT
